GO term: preribosome, small subunit precursor
Species: Candida tropicalis MYA-3404
Database: Gene Ontology annotations
Description: A preribosomal complex consisting of 20S pre-rRNA, ribosomal proteins including late-associating small subunit proteins, and associated proteins; a precursor of the eukaryotic cytoplasmic small ribosomal subunit.
Identifier: GO:0030688
Parent terms: is a preribosome
Aspect: cellular component
Evidence codes: IEA electronic annotation

Genes annotated directly (1):
- CTRG_05688 (uncharacterized protein): part of, IEA
